Transcription factor: RXRG (retinoid X receptor gamma)
Species: Homo sapiens
Database: ChEA3 tissue library, circulatory
Content: genes co-expressed with the factor in samples of this tissue

Co-expressed genes (300):
GFRA1, TGFBR3, RP11-415I12.2, ADAMTS5, GRIK3, NDRG2, ATP1A2, PGAM2, RP11-812D23.1, EPHX2, RP11-56H7.2, SCARA5, TBX20, ABCA6, ADCY5, PIK3R1, SPATA6, EBF1, SOX5, ADHFE1, AKAP19, ADCY1, PGM5, LGI4, RP11-1081M5.3,
PLCXD3, ITGA9, PLP1, RP11-174O3.3, PER3, WNK2, HSPB3, SLC4A3, KIF1A, PPP1R1A, HFM1, CACNB2, GPD1L, MPPED2, ASPG, HLF, MITF, PLA2G5, SORCS1, CCDC141, ARHGAP10, RBM24, ABCA8, HRC, ASTN1,
ACSS3, SLC27A6, SPTLC3, CASQ2, GPX3, TNNI1, TLCD4, C14orf180, SCN7A, TNNT2, MB, TRDN, SORBS1, F8, NRXN1, DHRS7C, KLHL24, PRELP, PLCB4, ABCA10, FBXO40, HEYL, RP11-93L14.1, SGCD, PLIN5,
CORIN, RP11-65E10.1, LOC100421166, SRL, NFIA, NLGN4X, HIPK3, KCNT2, DPY19L2, MTUS2, ENPEP, ANGPTL1, RBFOX1, SPARCL1, PIP5K1B, GRID1, MYL3, PPM1L, KCNIP2, SLC2A4, RETREG1, KLHL31, MEF2A, PDZD2, L3MBTL4,
FBXO15, ADPRHL1, FXYD1, PDE7A, RP11-203L2.3, SLC25A27, TCAP, MYOM2, PARM1, OBSCN, LDB3, NHLRC2, C7, DIP2C-AS1, PPARGC1B, CBFA2T3, CHL1, TNNI3K, ABCC9, PAIP2B, SCGB2B2, KCNH2, MYBPC3, ASB11, CKMT2,
SSBP2, CYP4F11, COL6A6, QRFPR, MCF2L, ERBB4, GPR17, ANK2, RCOR3, PRDM5, LRRC53, ART3, CBX7, TPRXL, SOX10, CD36, LAMA2, TMEM182, CCDC169, ZNF471, NT5C1A, KCNJ8, MAB21L4, LARGE1, TXLNB,
RP4-533D7.3, FABP3, ADGRD1, USP2, ANO5, POTEC, TMOD1, BMP7, NDUFAF4P4, CYP46A1, RP11-536C10.3, ZBTB16, RP11-157L3.11, SLC5A1, FAM228B, RP11-315D13.1, NMRK2, CTD-2183H9.7, PLEKHA5, PEG3, RP4-597J3.1, RP4-809F4.1, SPHKAP, C10orf71, PPP1R9A,
TPO, STOX2, PNPLA7, FITM2, RP11-749H20.3, ZC3H6, DSCAML1, CNTNAP2, DCLK1, LRRC10, SLC8A1, PRDM16, ATP9B, LRRN1, GAB1, SLC25A4, RP1-102G20.2, MAOB, IGSF10, CXXC4, C4A, RP1-206D15.5, FCRL5, TSPOAP1, RGS6,
TACC2, SPTB, RP11-47I22.4, TMOD2, GALNT16, CTNNA3, MYOM1, LRRC2, ZNF750, CH17-472G23.4, A2M, ESRRG, LMOD2, ZSCAN30, PTP4A3, CERS6, TRIM55, IGSF9B, VSTM4, REEP1, ABO, ATP5F1AP10, RBM20, KLF15, POM121L13P,
DPY19L2P1, BCO2, TMEM212, MTATP6P22, SOS1, PXDNL, CAMK2A, SOX6, AP002962.1, FPGT-TNNI3K, MYZAP, RPL3L, RP11-648L3.1, PIAS1, FOXO3, SMPX, CKM, LPL, PKP2, NUDT16L2P, AGT, CCDC122, ZNF75BP, ZDHHC15, RYR2,
KCNQ1, MUC20, B4GALNT3, FSIP2, RNPC3, GAS7, ASB2, LRRN2, CHRM2, TDRD3, MYH14, DMD, TAC4, SIK1, VXN, ZNF480, RP11-301A5.2, CPT1B, HTN1, VDAC1P12, STK3, SLC19A2, BEST3, FOXN3, ACOT11,
GALNT17, C8orf34, SPP2, CHRDL1, KIAA1328, ADAMTSL3, KCNV1, CADM2, PRIMA1, LECT2, LRRTM2, PER1, MLIP, ASTN2, EFHC1, CYP2J2, MYL4, ZNF91, SPRY1, SCGN, INTU, KPNA5, ZBTB44, PRKAA2, RP11-310K10.1
